# nuclear estrogen receptor binding

Organism: Homo sapiens
Source: Gene Ontology annotations
Aspect: molecular function
Evidence codes: IBA biological aspect of ancestor; IDA direct assay; IEA electronic annotation; IPI physical interaction; ISS sequence or structural similarity; NAS non-traceable author statement; TAS traceable author statement

Binding to a nuclear estrogen receptor.

Genes annotated directly (39):
- ARID5A (AT-rich interaction domain 5A): enables, IDA PMID:15941852
- CCDC62 (coiled-coil domain containing 62): enables, IPI with ESR1 PMID:18563714; IPI with ESR2 PMID:19126643
- CNOT1 (CCR4-NOT transcription complex subunit 1): enables, IDA PMID:16778766
- CTNNB1 (catenin beta 1): enables, IPI with ESR1 PMID:15304487
- DCAF1 (DDB1 and CUL4 associated factor 1): enables, IPI with ESR1 PMID:28068668; IBA
- DCAF13 (DDB1 and CUL4 associated factor 13): enables, IPI with ESR1 PMID:28068668
- DDX54 (DEAD-box helicase 54): enables, IDA PMID:12466272
- DNAAF4 (dynein axonemal assembly factor 4): enables, IDA PMID:19423554; IBA
- ESR1 (estrogen receptor 1): enables, IPI with ESR1 PMID:9841876
- FOXL2 (forkhead box L2): enables, IEA
- ISL1 (ISL LIM homeobox 1): enables, ISS; IEA
- LATS1 (large tumor suppressor kinase 1): enables, IPI with ESR1 PMID:28068668
- LCOR (ligand dependent nuclear receptor corepressor): enables, IPI with ESR1 (part of cellular response to estradiol stimulus) PMID:12535528
- LEF1 (lymphoid enhancer binding factor 1): enables, IDA PMID:18794125
- MED1 (mediator complex subunit 1): enables, IPI with ESR1 PMID:9653119
- MMS19 (MMS19 cytosolic iron-sulfur assembly component): enables, IPI with ESR1 PMID:11279242; IPI with ESR2 PMID:11279242
- NCOA1 (nuclear receptor coactivator 1): enables, IPI with ESR1 PMID:18563714; IEA
- NCOA6 (nuclear receptor coactivator 6): enables, TAS PMID:11443112
- NKX3-1 (NK3 homeobox 1): enables, IDA PMID:18794125
- NRIP1 (nuclear receptor interacting protein 1): enables, IPI with ESR1 PMID:7641693; IBA
- NSD1 (nuclear receptor binding SET domain protein 1): enables, ISS
- PADI2 (peptidyl arginine deiminase 2): enables, IPI with ESR1 PMID:22853951
- PAGR1 (PAXIP1 associated glutamate rich protein 1): enables, IDA PMID:19039327; IBA
- PARP1 (poly(ADP-ribose) polymerase 1): enables, IEA
- PCNA (proliferating cell nuclear antigen): enables, IEA
- PHB2 (prohibitin 2): enables, NAS PMID:10359819
- PPARGC1B (PPARG coactivator 1 beta): enables, IDA PMID:11854298
- PPID (peptidylprolyl isomerase D): enables, ISS
- PRMT2 (protein arginine methyltransferase 2): enables, IPI with ESR1 PMID:12039952; IPI with ESR2 PMID:12039952; IDA PMID:17587566
- RERG (RAS like estrogen regulated growth inhibitor): enables, NAS PMID:11533059
- SRARP (steroid receptor associated and regulated protein): enables, IPI with ESR1 PMID:27125460; IBA
- STRN (striatin): enables, IPI with ESR1 PMID:15569929
- TACC1 (transforming acidic coiled-coil containing protein 1): enables, IDA PMID:20078863
- TAF10 (TATA-box binding protein associated factor 10): enables, IDA PMID:7923369
- TRIP4 (thyroid hormone receptor interactor 4): enables, IPI with ESR1 PMID:25219498
- WBP2 (WW domain binding protein 2): enables, IPI with ESR1 PMID:21642474
- WIPI1 (WD repeat domain, phosphoinositide interacting 1): enables, IDA PMID:15602573
- XBP1 (X-box binding protein 1): enables, TAS PMID:22013210
- ZNF366 (zinc finger protein 366): enables, IDA PMID:17085477; IBA

Identifier: GO:0030331
Parent terms: is a nuclear receptor binding
